dGTP catabolic process (GO:0006203)
Homo sapiens, miEAA, GO Annotations indirect mature

microRNAs (26):
- hsa-miR-498-5p
- hsa-miR-3667-3p
- hsa-miR-4722-3p
- hsa-miR-155-5p
- hsa-let-7e-5p
- hsa-miR-4667-3p
- hsa-miR-7110-3p
- hsa-miR-627-3p
- hsa-miR-6873-3p
- hsa-miR-30a-5p
- hsa-miR-3124-3p
- hsa-miR-6727-3p
- hsa-miR-6734-3p
- hsa-miR-6868-3p
- hsa-miR-642a-5p
- hsa-miR-4279
- hsa-miR-130b-5p
- hsa-miR-192-5p
- hsa-miR-6778-3p
- hsa-miR-1470
- hsa-miR-1976
- hsa-miR-4740-3p
- hsa-miR-215-5p
- hsa-miR-6817-3p
- hsa-miR-181a-5p
- hsa-miR-6747-3p
